Disease: hypomyelinating leukodystrophy
Species: Mus musculus
Database: Alliance of Genome Resources disease annotations
Description: A leukodystrophy characterized by improper formation of the myelin sheath in the central nervous system resulting in T2 hyperintensity and variable T1 signal on magnetic resonance imaging.
Identifier: DOID:0060786
Synonyms: HLD
Parent terms: is a leukodystrophy; is a Hereditary Central Nervous System Demyelinating Diseases
Child terms with annotated genes: hypomyelinating leukodystrophy 2 (1); hypomyelinating leukodystrophy 10 (1); hypomyelinating leukodystrophy 4 (1); hypomyelinating leukodystrophy 3 (1); hypomyelinating leukodystrophy 9 (1); hypomyelinating leukodystrophy 11 (1); hypomyelinating leukodystrophy 5 (2); hypomyelinating leukodystrophy 7 (1); hypomyelinating leukodystrophy 13 (1); hypomyelinating leukodystrophy 12 (1); hypomyelinating leukodystrophy 8 (1); hypomyelinating leukodystrophy 6 (1); hypomyelinating leukodystrophy 23 (1); hypomyelinating leukodystrophy 15 (1); hypomyelinating leukodystrophy 18 (2); hypomyelinating leukodystrophy 19 (1); hypomyelinating leukodystrophy 25 (1); hypomyelinating leukodystrophy 22 (1); hypomyelinating leukodystrophy 26 (1); hypomyelinating leukodystrophy 17 (1); hypomyelinating leukodystrophy 16 (1); hypomyelinating leukodystrophy 24 (1); hypomyelinating leukodystrophy 21 (1); hypomyelinating leukodystrophy 14 (1); hypomyelinating leukodystrophy 20 (1); Pelizaeus-Merzbacher disease (1)
Evidence codes: IEA electronic annotation

Associated genes (8):
- Degs1l (delta 4-desaturase, sphingolipid 1 like): implicated via orthology, IEA based on degs1 (Dre)
- Mal (myelin and lymphocyte protein, T cell differentiation protein): implicated via orthology, IEA based on MAL (Hsa)
- Degs1 (delta 4-desaturase, sphingolipid 1): implicated via orthology, IEA based on degs1 (Dre)
- Polr1c (polymerase (RNA) I polypeptide C): implicated via orthology, IEA based on RPC40 (Sce)
- Polr3a (polymerase (RNA) III (DNA directed) polypeptide A): implicated via orthology, IEA based on RPO31 (Sce)
- Polr3b (polymerase (RNA) III (DNA directed) polypeptide B): implicated via orthology, IEA based on RET1 (Sce)
- Polr1a (polymerase (RNA) I polypeptide A): implicated via orthology, IEA based on POLR1A (Hsa)
- Polr3k (polymerase (RNA) III (DNA directed) polypeptide K): implicated via orthology, IEA based on RPC11 (Sce)

Further genes annotated to more specific terms (22):
Pycr2 Tmem106b Aimp2 Hspd1 Cnp Cldn11 Tubb4a Ufm1 Tmem163 Slc35b2 Rars1 Hycc1 Atp11a Tmem63a Eprs1 Rnf220 Hikeshi Gjc2 Plp1 Hycc2 Vps11 Aimp1
